microRNA set: UUUCAAC
Species: Homo sapiens
Database: miEAA, miRBase Seed family mature

microRNAs (1):
hsa-miR-1305
